Organism: Homo sapiens
Source: Enrichr library Rummagene signatures
Set type: gene sets mined from supplementary tables of open-access papers
Resource: https://rummagene.com/

Labelled up (213):
THBS3, LRATD1, CPLX1, WNT6, GBGT1, CDH17, SRGAP2, PDE7B, NRXN3, LTBR, SGPP1, ACP3, RESF1, CCDC3, RHOBTB3, PLEKHN1, TF, CRH, TRIM50, PRRT4, NDRG1, TLR9, LGALS3, RHOB, KRT19,
KLF5, ERP27, PGM5, MTMR11, TBX5, IGDCC3, CYP24A1, TRPM7, DNAAF1, SCUBE3, MITF, CEMIP, TSC22D2, KIFAP3, SLC9A2, TANC1, NABP1, RGCC, PRRX1, KAT2B, TRIM29, PTGER3, TRMT9B, KCNMA1, GLUL,
ARMH1, GSTA1, CLCN5, ZNF804A, ZFHX3, HSF4, GARIN1A, PTGS2, PNLDC1, SYNPR, GDF6, ANG, SERINC5, DNAJC15, GRK5, ARHGAP8, PERM1, SLC12A4, CELF6, DACH1, ANKRD44, SPIN4, SESN3, KDM6B, GADD45G,
LTK, B3GNT8, KLHDC1, PRSS50, DUSP2, COL6A6, PRDM6, DLX3, GLDN, SPSB4, FREM1, IGF2, HGF, TRPM5, ADAMTS18, SH3RF2, BMP4, BMPER, FAM110B, DLX1, TCF21, NHERF4, PKP1, FOSL2, STKLD1,
KCNAB1, ACKR3, SHD, CERCAM, FREM2, DSP, DUOX2, IMPG1, CPA6, PLA2G4A, NDNF, RNASE6, HOPX, PLB1, TWIST1, PPFIBP1, INO80B, DNAH2, NELL1, SLC6A6, GALNT15, ACSF2, COX4I2, HGFAC, GSTA5,
RASGRP1, RGS4, ADAM29, DNAH10, S100A3, NLRP3, WLS, RANBP10, GUCY1A1, PLAGL1, CHRNG, CNTN5, DDC, PSTPIP2, MYL3, TYMP, FGFBP1, LRP1B, HECA, ADCY7, SHOX2, IRX6, RIPK4, KRT9, LCP1,
XIRP1, HDC, GPR35, PXDC1, WDR86, PLA2G2A, LTC4S, TMPRSS13, CCNB3, UTS2R, OR2A4, PMP22, TXK, GPR157, SOX9, TMEM238, ADAMTS6, TPD52L1, GPR155, NCOA7, LIX1, ABCG2, TAGAP, RCSD1, ZNF750,
LPCAT2, FAM151A, GSTA3, S100A14, TRPV2, LOXL1, INSC, ACTC1, SPSB1, LMO7, TMEM106A, LYPD6, CSGALNACT1, FILIP1L, GSTA2, SELL, TBX20, NECTIN4, TMPRSS4, DIRAS2, LMX1B, MYLIP, UNC5B, RASSF9, TP63,
ATG9B, ZFP36, SOX6, GPR55, SEMA3B, SPDYE4, GFRA2, EVA1A, SLC16A4, OR2A7, LRRN4, APBB1IP, CACNA1C

Set: PMC5259899-13287 2016 455 MOESM2 ESM.xlsx-Up-regulated-Unnamed 6
Study: PMC5259899
